Organism: Mus musculus
Source: DIANA-TarBase v9

Targets supported by HITS-CLIP (163):
Abca1, Abcb11, Acaca, Acox1, Acox2, Adam10, Adam17, Aifm2, Ap1b1, Api5, Apip, Apob, Arhgap35, Arhgef12, Arpc4, Atp11c, Atp5f1a, Atp6v1b2, Calr, Cct4, Ces1f, Cfl1, Chd1, Cltc, Copa,
Coq10b, Coq9, Cpd, Crp, Ctbp1, Cux1, Cyp1a2, Cyp2e1, Cyria, Dapk1, Dbt, Ddx17, Ddx3x, Deptor, Dhx15, Dnajc12, Dock5, Dsp, Dusp4, Dync1h1, Eea1, Efnb1, Egfr, Ehmt1, Eif1ax,
Eif2ak1, Eif4a3, Eif4g1, Ell2, Exoc5, Fam120a, Fam91a1, Fbxw7, Fetub, Fhip1a, Fn1, Galnt10, Gapvd1, Gc, Gcn1, Gmds, H3f3b, Hapstr1, Hspa9, Huwe1, Iars2, Immt, Ino80d, Ipmk, Iqgap2,
Irf2, Itga9, Itgb1, Itgb2, Kdm5b, Khk, Kif2a, Lancl2, Leap2, Lipe, Lpin1, Lysmd3, Mat2b, Meis2, Mga, Mia3, Mttp, Myh9, Nabp1, Ndrg2, Ndufs1, Ndufs2, Nfe2l1, Nqo1, Nr1h3,
Nsd1, Numb, Nup133, Osbpl1a, Pcsk6, Pcx, Pdia4, Pfkfb1, Phlda1, Pkdcc, Plk3, Polq, Por, Prkd3, Psmc4, Rabgap1l, Rbm39, Rbp1, Rexo1, Rnf139, Rpl35a, Rps6ka1, Rrbp1, Rtf2, Sar1b,
Scfd2, Serpind1, Setd1a, Sgk2, Sh3tc1, Shb, Shq1, Shtn1, Slc25a20, Slc25a3, Slc30a9, Smarca2, Smg7, Snrnp200, Snw1, Snx2, Socs2, Sptbn1, Srsf6, Stradb, Stt3b, Tef, Tnks2, Tob2, Tomm5,
Top1, Trabd, Uba1, Upf1, Usp38, Usp47, Usp9x, Utp4, Utrn, Washc5, Zbtb7a, Zfp383, Zw10

microRNA: mmu-miR-692
